microRNA set: GO0030199 collagen fibril organization
Species: Mus musculus
Database: miEAA, miRWalk GO mature

microRNAs (22):
- mmu-let-7b-5p
- mmu-miR-15a-5p
- mmu-miR-103-3p
- mmu-miR-9-5p
- mmu-miR-301b-3p
- mmu-miR-24-3p
- mmu-miR-297a-5p
- mmu-miR-34b-5p
- mmu-miR-122-5p
- mmu-miR-29a-3p
- mmu-miR-149-5p
- mmu-miR-17-5p
- mmu-miR-137-3p
- mmu-miR-541-5p
- mmu-miR-223-3p
- mmu-miR-124-3p
- mmu-miR-340-5p
- mmu-miR-29b-3p
- mmu-miR-758-3p
- mmu-miR-181a-5p
- mmu-miR-425-5p
- mmu-miR-128-3p
